Organism: Homo sapiens
Source: Harmonizome dataset HuGE Navigator Gene-Phenotype Associations
Set type: phenotype
Association: gene-phenotype associations by automated GWAS curation
Measurement: genetic association by text-mining

Genes (19):
- ADD1 (adducin 1)
- ADIPOQ (adiponectin, C1Q and collagen domain containing)
- AGT (angiotensinogen)
- ARHGAP9 (Rho GTPase activating protein 9)
- ATP1A1 (ATPase Na+/K+ transporting subunit alpha 1)
- ATP2B3 (ATPase plasma membrane Ca2+ transporting 3)
- BDKRB2 (bradykinin receptor B2)
- CACNA1D (calcium voltage-gated channel subunit alpha1 D)
- CYP11B1 (cytochrome P450 family 11 subfamily B member 1)
- CYP11B2 (cytochrome P450 family 11 subfamily B member 2)
- FZD4 (frizzled class receptor 4)
- HSD3B1 (hydroxy-delta-5-steroid dehydrogenase, 3 beta- and steroid delta-isomerase 1)
- HSD3B2 (hydroxy-delta-5-steroid dehydrogenase, 3 beta- and steroid delta-isomerase 2)
- KCNJ3 (potassium inwardly rectifying channel subfamily J member 3)
- KCNJ5 (potassium inwardly rectifying channel subfamily J member 5)
- KDM5C (lysine demethylase 5C)
- LRP1B (LDL receptor related protein 1B)
- REN (renin)
- ZFP37 (ZFP37 zinc finger protein)

Set: Hyperaldosteronism
An adrenal gland hyperfunction disease that results in the overproduction of aldosterone by the adrenal glands. (Human Disease Ontology, DOID_446)
